YOD1
Homo sapiens, miEAA, NPInter mature

microRNAs (137):
- hsa-miR-670-3p
- hsa-miR-301b-3p
- hsa-miR-337-3p
- hsa-miR-302a-3p
- hsa-miR-100-3p
- hsa-miR-30a-3p
- hsa-miR-498-5p
- hsa-miR-302c-3p
- hsa-miR-513c-5p
- hsa-miR-300
- hsa-miR-30b-3p
- hsa-miR-4500
- hsa-miR-7-1-3p
- hsa-miR-4458
- hsa-miR-1323
- hsa-miR-29b-2-5p
- hsa-miR-29c-3p
- hsa-miR-200c-3p
- hsa-miR-196b-3p
- hsa-miR-328-3p
- hsa-miR-543
- hsa-miR-4319
- hsa-miR-1193
- hsa-miR-20a-3p
- hsa-miR-3163
- hsa-miR-373-3p
- hsa-miR-20b-3p
- hsa-miR-383-5p
- hsa-miR-548o-3p
- hsa-miR-655-3p
- hsa-miR-221-3p
- hsa-miR-520c-3p
- hsa-miR-567
- hsa-miR-603
- hsa-miR-217-5p
- hsa-miR-526b-3p
- hsa-miR-3118
- hsa-miR-3160-3p
- hsa-miR-629-3p
- hsa-miR-877-3p
- hsa-miR-372-3p
- hsa-miR-98-5p
- hsa-miR-302f
- hsa-miR-409-3p
- hsa-miR-587
- hsa-miR-130a-3p
- hsa-miR-424-3p
- hsa-miR-32-3p
- hsa-miR-590-3p
- hsa-miR-381-3p
- hsa-miR-514b-3p
- hsa-miR-155-3p
- hsa-miR-196a-3p
- hsa-miR-374b-3p
- hsa-miR-142-3p
- hsa-miR-6838-5p
- hsa-miR-7-2-3p
- hsa-miR-30c-1-3p
- hsa-miR-153-3p
- hsa-miR-140-3p
- hsa-miR-520b-3p
- hsa-miR-3149
- hsa-miR-653-5p
- hsa-miR-503-5p
- hsa-miR-30d-3p
- hsa-miR-568
- hsa-miR-21-3p
- hsa-miR-302d-3p
- hsa-miR-532-3p
- hsa-miR-620
- hsa-miR-144-3p
- hsa-miR-15b-3p
- hsa-miR-497-3p
- hsa-miR-17-3p
- hsa-miR-9-3p
- hsa-miR-2115-3p
- hsa-miR-93-3p
- hsa-miR-411-3p
- hsa-miR-519d-3p
- hsa-miR-578
- hsa-miR-512-3p
- hsa-miR-205-3p
- hsa-miR-922
- hsa-miR-10a-3p
- hsa-miR-935
- hsa-miR-33a-3p
- hsa-miR-520e-3p
- hsa-miR-106a-3p
- hsa-miR-125a-3p
- hsa-miR-612
- hsa-miR-3143
- hsa-miR-146b-3p
- hsa-miR-200b-3p
- hsa-miR-588
- hsa-miR-331-3p
- hsa-miR-23a-3p
- hsa-miR-29a-3p
- hsa-miR-541-3p
- hsa-miR-148a-3p
- hsa-miR-429
- hsa-miR-15a-3p
- hsa-miR-3161
- hsa-miR-933
- hsa-miR-223-3p
- hsa-miR-520a-3p
- hsa-miR-374a-3p
- hsa-miR-203a-3p
- hsa-miR-134-5p
- hsa-miR-103b
- hsa-miR-23c
- hsa-miR-4311
- hsa-miR-16-1-3p
- hsa-miR-219a-2-3p
- hsa-miR-888-3p
- hsa-miR-324-3p
- hsa-miR-33b-3p
- hsa-miR-195-3p
- hsa-miR-302e
- hsa-miR-548u
- hsa-miR-556-3p
- hsa-miR-340-3p
- hsa-miR-218-2-3p
- hsa-miR-520d-3p
- hsa-miR-369-3p
- hsa-miR-125b-1-3p
- hsa-miR-449c-3p
- hsa-miR-501-3p
- hsa-miR-1294
- hsa-miR-23b-3p
- hsa-miR-802
- hsa-miR-551b-3p
- hsa-miR-106b-3p
- hsa-miR-30e-3p
- hsa-miR-302b-3p
- hsa-miR-301a-3p
- hsa-miR-412-3p
- hsa-miR-10b-3p
